Disease: Paroxysmal Nocturnal Hemoglobinuria 1
Species: Rattus norvegicus
Database: Rat Genome Database disease ontology annotations
Identifier: DOID:9004285
Synonyms: PNH1
Parent terms: is a paroxysmal nocturnal hemoglobinuria
Evidence codes: ISO sequence orthology

Genes annotated directly (2):
- Pigt (phosphatidylinositol glycan anchor biosynthesis, class T): ISO from ClinVar PMID:25741868
- Piga (phosphatidylinositol glycan anchor biosynthesis, class A): ISO from OMIM; ISO from ClinVar PMID:24706016
